SP3 (Sp3 transcription factor)
Homo sapiens, ChEA3 tissue library, innate immunity

Content: genes co-expressed with the factor in samples of this tissue

Co-expressed genes (300):
SOS2, NIN, TMEM170B, VPS13C, LTN1, TACC1, ACAP2, MON2, FRYL, BIRC6, SF3B1, NCOA2, MLLT10, HECTD1, ATM, DOCK11, TASOR, PPP4R3B, AGO4, ZFP91, GABPA, SNX13, MED23, AQR, SNX18,
DPP8, ARFGEF1, MYCBP2, USP34, LCORL, MAN1A2, LNPEP, HERC1, SLF2, HOOK3, APPL1, STT3B, TRPS1, USP9X, NUFIP2, UTRN, BLTP1, UBR3, ZBTB44, ADAM10, SETX, PDS5A, HIPK1, VPS54, ALMS1,
PBRM1, PIK3C2A, ATG2B, CEP192, CCDC88A, RNF169, HELZ, DNAJC13, TRAPPC11, UHMK1, MAP3K2, ROCK1, CRYBG3, STRN, ZNF106, SPOPL, UBR2, RALGAPA1, IQGAP2, RANBP2, SRBD1, TRAPPC8, ITCH, PEX1, DICER1,
SKIC3, SCAF11, NSD1, PIKFYVE, ZBTB33, MTR, EDEM3, POLK, RANBP6, C2CD5, ZEB2, PPIP5K2, ZNF484, TMED8, JMJD1C, PTP4A2, ZYG11B, PHC3, CASP8AP2, CEP350, SNRK, ATP7A, PARG, VPS13D, AGTPBP1,
NR2C2, ITPRID2, TMF1, RAB11FIP2, ATAD2B, KMT2C, RLIM, PIBF1, SENP6, MAN2A1, UGGT1, VPS8, PPP1R12A, RELCH, TRPM7, ZNF148, PHF3, USP37, DMXL1, CPSF2, ATE1, CDK13, CNOT6L, CEP120, RAB3GAP2,
ZZZ3, CAPN7, WAPL, RP11-225N10.3, LMBRD2, TAF1, ARFGEF2, TTC21B, DLG1, ATP11B, WDR44, ERCC6L2, MBNL2, SMC5, USF3, NOTCH2, EIF4B, PLCL2, WDFY3, AGGF1, DISC1, EIF2AK4, NEK4, RBL2, QSER1,
PPM1A, RP11-632K20.7, THUMPD1, NCOR1, IQGAP1, CEPT1, NBPF10, BICRAL, HEATR5B, MAP3K1, SMG1P1, BCLAF1, NIPBL, MKLN1, CHD9, MTDH, TBC1D14, WASHC4, ANKRD17, SETD2, PANK3, MYO9A, SPTLC1, ASXL2, ZNF518A,
APAF1, RHOT1, MANEA, SNX30, SPCS3, DCP2, ZBTB34, SEC23A, UHRF2, FBXW2, ADD3, ZNF652, STAM2, SMARCAD1, BNIP2, KDM5A, SLC25A46, CLTC, PHF20L1, WNK1, ZDHHC20, AL356053.1, USP32, ITPR2, SLK,
ATP10D, ARL5A, EEA1, COG6, ABCD3, KIF5B, GCC2, ELF1, ZNF805, SMARCA2, DNAJB14, CCSAP, CDC40, GAPVD1, VPS50, WAC, DHX29, CNOT1, UFL1, ZC3H11A, HEATR5A, RALGAPB, DMXL2, VPS13A, TSNAX-DISC1,
TOPBP1, FOXN3, NBPF1, KCTD20, PRR14L, DENND6A, PTAR1, BRWD3, ZNF217, OSBPL11, PGGT1B, KLHL8, EPB41, ANKRD13A, DOCK2, ZNF449, ZDHHC2, RAPGEF6, HSD17B4, IREB2, MBNL1, TTC17, DENND4C, CAB39, MTREX,
SEL1L, ZNF24, STAG2, GNAQ, PCMTD1, RGPD8, FGD4, RBM39, REV1, RANBP9, TBL1XR1, ICE2, INTS8, FBXW7, GPATCH2L, NBPF14, MIS18BP1, FAR1, POLI, WDR7, SETDB2, ZBTB1, RBM27, PAPOLA, EVI5,
GPR79P, AHNAK, PRPF40A, KIAA1143, RP11-210N13.1, TTBK2, SHOC2, BDP1, TRIM44, ZSCAN29, PAN2, USP24, THAP12, ZNF782, SMG1, INPP4A, AGPS, PIGCP1, MBP, PREX1, GALNT1, MAPK1, ZNF609, YTHDC2, XPO1
